Gene list: TRETINOIN
Species: Homo sapiens
Database: Harmonizome dataset DGIdb Drug Targets 2026
Link: https://dgidb.org/results?searchType=drug&searchTerms=TRETINOIN
Set type: drug
Association: protein-drug associations by data aggregation and curation
Measurement: association by data aggregation

Genes (86):
- OCLN (occludin)
- EGR2 (early growth response 2)
- MST1 (macrophage stimulating 1)
- FUS (FUS DNA/RNA binding protein)
- NR2C1 (nuclear receptor subfamily 2 group C member 1)
- HOXD1 (homeobox D1)
- MDK (midkine)
- HES1 (hes family bHLH transcription factor 1)
- NRIP1 (nuclear receptor interacting protein 1)
- PML (PML nuclear body scaffold)
- HOXB1 (homeobox B1)
- RARRES1 (retinoic acid receptor responder 1)
- BHLHE40 (basic helix-loop-helix family member e40)
- ALDH1A2 (aldehyde dehydrogenase 1 family member A2)
- PTPRZ1 (protein tyrosine phosphatase receptor type Z1)
- TBP (TATA-box binding protein)
- DUSP6 (dual specificity phosphatase 6)
- HAS3 (hyaluronan synthase 3)
- TSPYL2 (TSPY like 2)
- SHH (sonic hedgehog signaling molecule)
- NR2C2 (nuclear receptor subfamily 2 group C member 2)
- CEACAM1 (CEA cell adhesion molecule 1)
- PTCH1 (patched 1)
- AMH (anti-Mullerian hormone)
- TPO (thyroid peroxidase)
- CD55 (CD55 molecule (Cromer blood group))
- ADH1C (alcohol dehydrogenase 1C (class I), gamma polypeptide)
- NR2E1 (nuclear receptor subfamily 2 group E member 1)
- RORB (RAR related orphan receptor B)
- SMAD2 (SMAD family member 2)
- CALR (calreticulin)
- GLI1 (GLI family zinc finger 1)
- RARA (retinoic acid receptor alpha)
- THBS1 (thrombospondin 1)
- WT1 (WT1 transcription factor)
- TGFBR3 (transforming growth factor beta receptor 3)
- RPE65 (retinoid isomerohydrolase RPE65)
- NPM1 (nucleophosmin 1)
- RARG (retinoic acid receptor gamma)
- TP73 (tumor protein p73)
- RXRG (retinoid X receptor gamma)
- RXRB (retinoid X receptor beta)
- RARB (retinoic acid receptor beta)
- APOA1 (apolipoprotein A1)
- SPP1 (secreted phosphoprotein 1)
- RAB40B (RAB40B, member RAS oncogene family)
- IL1R1 (interleukin 1 receptor type 1)
- HSPA8 (heat shock protein family A (Hsp70) member 8)
- SFTPA1 (surfactant protein A1)
- CDKN1B (cyclin dependent kinase inhibitor 1B)
- NR4A1 (nuclear receptor subfamily 4 group A member 1)
- MYOD1 (myogenic differentiation 1)
- LIF (LIF interleukin 6 family cytokine)
- TG (thyroglobulin)
- MYCN (MYCN proto-oncogene, bHLH transcription factor)
- SLC2A1 (solute carrier family 2 member 1)
- ITGB2 (integrin subunit beta 2)
- P2RY2 (purinergic receptor P2Y2)
- SMARCA4 (SWI/SNF related BAF chromatin remodeling complex subunit ATPase 4)
- IL10 (interleukin 10)
- BIRC5 (baculoviral IAP repeat containing 5)
- IFNG (interferon gamma)
- KLK3 (kallikrein related peptidase 3)
- FAS (Fas cell surface death receptor)
- ALPL (alkaline phosphatase, biomineralization associated)
- XIAP (X-linked inhibitor of apoptosis)
- APOE (apolipoprotein E)
- RB1 (RB transcriptional corepressor 1)
- TGFB1 (transforming growth factor beta 1)
- MAPK8 (mitogen-activated protein kinase 8)
- BAX (BCL2 associated X, apoptosis regulator)
- NOS1 (nitric oxide synthase 1)
- PRL (prolactin)
- CXCL8 (C-X-C motif chemokine ligand 8)
- BCL2 (BCL2 apoptosis regulator)
- FLT3 (fms related receptor tyrosine kinase 3)
- RET (ret proto-oncogene)
- RXRA (retinoid X receptor alpha)
- KAT2A (lysine acetyltransferase 2A)
- PPARD (peroxisome proliferator activated receptor delta)
- HIF1A (hypoxia inducible factor 1 subunit alpha)
- USP1 (ubiquitin specific peptidase 1)
- CYP2C9 (cytochrome P450 family 2 subfamily C member 9)
- NFE2L2 (NFE2 like bZIP transcription factor 2)
- VDR (vitamin D receptor)
- EHMT2 (euchromatic histone lysine methyltransferase 2)
